Relations of Homo sapiens ADCK1 in curated interaction databases, through Pathway Commons

ADCK1 interacts with ACAD10 (BioGRID) [PMID 36736316]; AIFM1 (BioGRID) [PMID 36736316]; APLNR (IntAct/BioGRID) [PMID 28514442, 33961781]; ATP5PD (BioGRID) [PMID 27499296]; ATP5PO (BioGRID) [PMID 27499296]; BCKDK (IntAct/BioGRID) [PMID 32707033]; C1QBP (BioGRID) [PMID 27499296]; C5AR2 (IntAct/BioGRID) [PMID 28514442, 33961781]; CACYBP (IntAct/BioGRID) [PMID 32707033]; CANX (IntAct/BioGRID) [PMID 32707033]; CFAP20 (BioGRID) [PMID 36736316]; CHCHD2 (BioGRID) [PMID 27499296]; CHCHD3 (BioGRID) [PMID 27499296]; CHRM4 (IntAct/BioGRID) [PMID 28514442]; CMTM8 (BioGRID) [PMID 33961781]; CXCR4 (BioGRID) [PMID 33961781]; ECH1 (BioGRID) [PMID 27499296]; EXOC5 (IntAct/BioGRID) [PMID 21988832]; FAM131B (IntAct/BioGRID) [PMID 28514442, 33961781]; FFAR1 (BioGRID) [PMID 33961781]; FKBP5 (IntAct/BioGRID) [PMID 32707033]; FKBP8 (IntAct/BioGRID) [PMID 32707033]; FPR1 (BioGRID) [PMID 33961781]; GCGR (BioGRID) [PMID 33961781]; GLMP (IntAct/BioGRID) [PMID 28514442, 33961781].
ADCK1 interacts with GNAI2 (IntAct/BioGRID) [PMID 26186194, 28514442]; GPR17 (BioGRID) [PMID 33961781]; GPR182 (BioGRID) [PMID 33961781]; GPR45 (BioGRID) [PMID 33961781]; GRPR (IntAct/BioGRID) [PMID 28514442, 33961781]; HCST (BioGRID) [PMID 33961781]; HMGA1 (IntAct/BioGRID) [PMID 30021884]; HNRNPDL (IntAct/BioGRID) [PMID 30021884]; HSP90AA1 (IntAct/BioGRID) [PMID 32707033]; HSP90AB1 (IntAct/BioGRID) [PMID 32707033]; IGHM (BioGRID) [PMID 33961781]; IL13RA2 (IntAct/BioGRID) [PMID 28514442, 33961781]; IMMT (BioGRID) [PMID 27499296]; LYPD4 (IntAct/BioGRID) [PMID 28514442]; MKNK2 (IntAct/BioGRID) [PMID 26496610]; MLNR (BioGRID) [PMID 33961781]; MLYCD (BioGRID) [PMID 27499296]; MOV10 (BioGRID) [PMID 22658674]; MTCH2 (BioGRID) [PMID 27499296]; MTX1 (BioGRID) [PMID 27499296]; NPY2R (IntAct/BioGRID) [PMID 28514442, 33961781]; NXF1 (BioGRID) [PMID 22658674]; OPRL1 (BioGRID) [PMID 33961781]; OPRM1 (IntAct/BioGRID) [PMID 28514442, 33961781]; P2RX5 (IntAct/BioGRID) [PMID 28514442].
ADCK1 interacts with PLAUR (IntAct/BioGRID) [PMID 26186194, 28514442, 33961781]; PMPCB (BioGRID) [PMID 27499296]; PRELID1 (BioGRID) [PMID 27499296]; PTGES3 (IntAct/BioGRID) [PMID 32707033]; RAB1A (IntAct) [PMID 16169070]; RAMP2 (BioGRID) [PMID 33961781]; RUSF1 (BioGRID) [PMID 33961781]; SLC15A1 (IntAct/BioGRID) [PMID 28514442, 33961781]; SLC18A1 (IntAct/BioGRID) [PMID 28514442]; SLC18A2 (BioGRID) [PMID 33961781]; SLC31A1 (BioGRID) [PMID 33961781]; SLCO1B3 (BioGRID) [PMID 33961781]; SPACA1 (IntAct/BioGRID) [PMID 26186194, 28514442]; STIP1 (IntAct/BioGRID) [PMID 32707033]; STOML2 (BioGRID) [PMID 27499296]; STUB1 (IntAct/BioGRID) [PMID 32707033]; SUGT1 (IntAct/BioGRID) [PMID 32707033]; SV2A (BioGRID) [PMID 33961781]; TACR1 (BioGRID) [PMID 33961781]; TGFBR2 (BioGRID) [PMID 28443643]; TOMM5 (BioGRID) [PMID 27499296]; TRABD (IntAct/BioGRID) [PMID 32707033]; VIPR2 (IntAct/BioGRID) [PMID 28514442, 33961781]; YME1L1 (IntAct/BioGRID) [PMID 32707033].